Transcription factor: ZNF737 (zinc finger protein 737)
Species: Homo sapiens
Database: ChEA3 tissue library, hematopoietic
Content: genes co-expressed with the factor in samples of this tissue

Co-expressed genes (300):
STOML1, NR1I3, SLC36A2, PDE4C, GPR83, AC016712.1, ADAMTSL3, ADGRF1, WTIP, SCD5, ZNF385C, ZBTB8B, RP11-286N22.8, HAMP, ZNF556, LRRC74B, TERB1, LASP1NB, DISP2, DRAXIN, PSPN, RBM22P2, TLCD2, RIMS2, SLC2A11,
ZNF382, FBXO48, TRIM73, PKNOX1, OR7D2, GALR1, PTPN3, NPFFR1, LYPD5, ATP6V0D2, SLC19A3, SSTR2, ZNF675, CREG2, MOBP, DNAAF1, MTCO2P20, CHST12, CFAP221, PLPP2, PCDHA10, SPIRE2, AC073065.3, TSPAN10, MTATP6P20,
USHBP1, RP11-439A17.5, ATP10B, CA5A, SLC35E3, MYO15A, AACS, HCAR1, ACTR3C, ZNF843, MOCS3, TMEM266, PKD1L2, RP11-333E13.4, FBXO27, SVOP, SPPL2A, CNDP1, PCDHB1, DACT3, RP11-536C10.3, PLA2G4C, HES2, KCNE4, RP11-307A17.2,
IGHVII-30-43, MOGAT3, PCDHA9, TEX9, CHST9, SAG, TCF23, FAM228B, UNC80, TOGARAM2, LRTOMT, AC002310.10, DNAH2, ZNF793, SOX13, ADAMTS4, C4orf36, KCNJ5, POLN, RP11-111M22.2, CATSPERB, SH2D3A, RPAP2, ACBD7, HUNK,
FAAP20, GHR, TACC2, KIR3DX1, GPR155, IDO2, CEP112, GDA, FAM221A, MYORG, CYP2B6, CADPS, ACSM2B, CHST6, A2ML1, PCDHA4, BMPR1A, SLC14A2, PDP2, GLB1L3, CYP4F8, LGI1, MPV17L, CACNA1A, C2orf92,
ZBTB8A, PLEKHH2, CYP1A2, EFCAB3, CHDH, TMEM105, DENND2A, SHISA9, CTB-167G5.6, BCAS4, GGT6, TYRO3, AP4S1, RFTN2, SUMF1, CTRC, CSPG4P12, LRRC10, SCRG1, INSL6, ZNF200, ZNF713, MPLKIP, EYS, WDPCP,
LTO1, TAC4, KLB, DUOX1, ONECUT3, KCNB1, OTUD6A, TNMD, ZFP14, GTF2IRD2, ZNF486, AC025335.1, FAM110D, SLC52A1, ZNF19, RHBG, PROSER3, ADCY2, ART3, LRRC36, OPRD1, ZNF519, INTU, SLC36A3, KCNH6,
FFAR4, TFAP4, C4BPB, CCDC30, P2RX5-TAX1BP3, MIPOL1, CYP4F11, YWHAQP5, KIAA1328, PRKN, EMP2, MYCBPAP, CYP2B7P, RP11-677M14.6, ABCA9, AC010886.2, SPRED3, RP5-961K14.2, RILPL1, ZNF554, ZNF850, FBXO15, RP11-1348G14.1, TRPM6, CCDC142,
TMEM130, MKRN3, SLC60A2, RPS6KL1, LYRM7, ZNF70, TNFRSF9, CDKL5, NUGGC, MICA, LINC03042, RP11-368M16.5, RBFOX3, SYNPO2L, FLT3LG, PODNL1, SLC7A14, AC008072.1, AC156455.2, GRAMD4P3, FER1L4, C2orf81, CPT1C, SCN3B, SLC13A4,
FGF13, PPP5D1P, GTF2IRD1, SYTL2, GREB1, SERPINA10, ADAM29, KCNA7, ZNF626, KB-1980E6.2, DAPK2, NKAP, CCDC90B, IFT22, KCTD19, NDUFB4P4, C5AR2, ZFP42, GSDMA, NME7, SLC9A6, OFD1P3Y, FAM9C, GLRA3, CFAP74,
TRIM72, RP11-382D8.5, KSR2, LCLAT1, LIX1, KCNJ6, ZNF670-ZNF695, BNIP3P28, L2HGDH, FAM3A, FRK, ZC3H12D, CYP17A1, ASPA, ATCAY, DNAH7, RND1, GALNT16, TSHZ2, CHST5, ZNF383, CTC-352P4.1, Z97634.3, PTK6, EML1,
UGT8, DMAC2L, HAP1, PNLIPRP1, ZNF471, RERG, ANKS4B, GPR157, SGSM1, PIF1, HYPK, TMPRSS2, RP11-265D19.6, PEX26, CA6, CATSPERG, VGLL3, SLC29A4, GYG2P1, SAMD5, TMEM212, ECHDC2, CYB5R4, OPA3, SULT2A1
